Moraxella sp. TAE123: curated Gene Ontology annotations
Source: UniProt-GOA
Evidence codes: EXP inferred from experiment; IDA direct assay; TAS traceable author statement

alcohol dehydrogenase (NAD+) activity (molecular function, GO:0004022)
- adh (Alcohol dehydrogenase): enables, EXP PMID:32596590; enables, EXP PMID:9660191

alcohol dehydrogenase (NADP+) activity (molecular function, GO:0008106)
- P81786 (Aldehyde dehydrogenase): enables, IDA PMID:9660191

butanol dehydrogenase (NAD+) activity (molecular function, GO:1990362)
- adh: enables, EXP PMID:9660191

ethanol dehydrogenase (NAD+) activity (molecular function, GO:0120542)
- adh: enables, EXP PMID:9660191; enables, EXP PMID:32596590

zinc ion binding (molecular function, GO:0008270)
- P81786: enables, TAS PMID:9660191

alcohol metabolic process (biological process, GO:0006066)
- P81786: involved in, IDA PMID:9660191
